Gene list: MP_DEITERS_CELL_DEGENERATION
Species: Mus musculus
Database: MSigDB 2026.2.Mm, Mammalian Phenotype Ontology
Description: degeneration or loss of the supporting cells of the spiral organ which are attached to the basement membrane and receive the hair cells between their free extremities
Exact source: MP:0004628

Members (5):
- Ercc6 (excision repair cross-complementing rodent repair deficiency, complementation group 6)
- Kcnma1 (potassium large conductance calcium-activated channel, subfamily M, alpha member 1)
- Mpzl2 (myelin protein zero-like 2)
- Tmc1 (transmembrane channel-like gene family 1)
- Usp53 (ubiquitin specific peptidase 53)
